actin nucleation (GO:0045010)
Caenorhabditis elegans, WormEnrichr library Coexpression Predicted GO Biological Process 2018

Set type: genes predicted for the term from their co-expression with genes already linked to it

Genes (200):
memb-1, tomm-20, F54E7.9, mrpl-55, mrpl-20, eif-6, emc-6, flh-2, rnf-121, Y22D7AL.10, taf-13, lpd-2, nstp-1, trpp-5, zipt-11, Y57G11C.33, romo-1, cap-1, F26D11.1, arx-6, let-381, mek-1, nos-2, ubc-20, Y82E9BR.14,
C01G10.7, snu-13, snr-5, W09G3.8, brc-2, snpn-1, Y41E3.8, rab-8, his-74, ZK795.3, ife-2, exc-4, cks-1, F37F2.2, F49C12.11, his-72, mig-2, nxt-1, rpb-7, F56B3.11, C36A4.4, ltah-1.1, Y74C10AL.2, ubh-2, unc-61,
copz-1, vps-28, tin-9.1, tli-1, Y53F4B.14, arx-2, C43E11.9, syx-3, C33A11.2, lsm-4, kal-1, sam-4, ccz-1, sgt-1, trpp-3, cox-17, Y48A6B.3, blos-4, C18A3.3, Y54G11A.9, vhl-1, arx-5, gna-1, mag-1, sod-1,
sqv-3, mif-3, elof-1, csc-1, lsm-3, sar-1, rab-6.1, atg-5, sec-61.B, fkb-2, spcs-2, rnf-5, let-70, mrps-18A, prdx-6, garr-1, cni-1, tram-1, mdt-10, idi-1, hmg-1.1, spcs-1, mxl-1, ubc-16, M02B7.2,
isp-1, gsp-1, wdr-12, dnj-9, fath-1, lin-26, F53E10.6, rnp-1, lsm-1, sftb-6, phb-2, tiar-1, unc-50, knl-3, apg-1, ran-5, snr-6, hsb-1, arl-8, mvb-12, madf-2, his-71, rer-1, snr-3, immp-1,
aps-2, hpl-1, cebp-2, ced-10, W04C9.2, sec-61.G, gclm-1, sucl-1, flwr-1, emg-1, csn-5, pas-6, vps-37, rfk-1, dhfr-1, fkb-1, cup-2, arx-7, F29A7.6, rab-14, popl-4, sao-1, C34C12.8, T07A9.12, ddp-1,
mrps-16, rnp-2, pro-1, let-60, clic-1, frh-1, dhhc-10, sek-3, dpy-30, mlc-5, cox-5A, atg-3, ceh-16, ZK512.4, arf-1, rsp-4, cfim-1, lig-4, Y54E10A.10, mbk-2, lsm-8, ubc-13, snr-1, vab-23, rps-21,
mrpl-24, szy-2, F25G6.8, drap-1, ergi-3, par-5, trpp-1, pfn-1, let-607, fis-2, cdc-42, mxl-2, C56E6.2, cox-4, set-29, prx-14, cox-7C, T13F2.2, tomm-40, C47G2.3, phip-1, ceh-88, nfyb-1, JC8.4, taf-10
